# NFATC2 (nuclear factor of activated T cells 2)

Organism: Homo sapiens
Source: ChEA3 tissue library, prostate
Content: genes co-expressed with the factor in samples of this tissue

Co-expressed genes (300):
RUNX1, NFATC1, PER2, ITGA5, ZFP36, RUFY3, MMP19, SAMD4A, SYNE1, TCF7L2, SOCS2, FOSL2, AKNA, VMP1, ITGAX, MAML2, PLEKHG2, CRISPLD2, CREB3L1, EGR2, EMP1, RFX2, CFLAR, EGR1, ZNF655,
DLC1, AOPEP, MIDEAS, PALLD, ATXN7, HIVEP3, KDM6B, PIEZO2, SCHIP1, RP11-613M10.9, ARID5B, SIK3, BCL6, ADGRE2, TSC22D2, ETF1P2, LRRTM2, NHSL2, SLC2A3, BCL3, NPIPB4, PHLDB1, MACF1, ADAMTS9, HELB,
NDEL1, ZNF460, TCF7, ELF2, CHD2, MROH5, AKAP13, FILIP1L, REL, TNS1, DENND4A, PPP1R12B, PGM2L1, ATXN1, SOCS3, STAT3, SPATA31G1, ATP5PDP4, KMT2A, ANK2, SVIL, CARINH, EGR3, SMG1, REV3L,
JMJD1C, RORA, SYNPO2, FOSB, IRF1, ADAMTS4, SORBS1, SYNE2, RP11-631M6.3, SMG6, IL6ST, CBLB, CIITA, CCN2, DACT1, SHROOM4, ITPKC, KLF6, SYTL4, GPRIN3, TEP1, SERPINB9, MYO1F, FOXO1, INO80D,
SMG1P3, DIP2C-AS1, RBPMS, PLAGL1, ACOT11, ERC1, NUMBL, TACC1, RBM47, SETBP1, AHNAK, CNKSR3, ADAMTSL4, ZEB2, RP5-1042K10.12, HIPK3, PCSK7, KLHL29, ANKRD44, RPL29P14, SMG1P1, BHLHE40, TACC2, CA5B, ITK,
AC009060.1, SPDYE16, ZNF483, DNHD1, AFF1, CRTC3, BAZ2B, FANCC, ANKRD36, LARGE1, ABCA8, CREBBP, AASS, DICER1, MIDN, NUTM2G, MYO9A, BNC2, VPS13D, RP11-9J18.1, LPP, ARIH1, FGFR1, GPRASP1, FBXO32,
TRIM38, FAM120B, MAP3K14, NFKBIZ, ALPK1, TMEM106A, SECISBP2, HIC1, RGPD6, SMG1P7, EP300, COL4A4, ATXN3, PHYKPL, RASGEF1B, AUTS2, RP11-420A21.1, WTIP, CD93, GLB1L3, AC016549.1, NR4A3, MYOCD, SPTBN1, ARID1B,
C2CD3, YBX3, CSRNP1, AC017081.1, AC017081.3, THSD4, POLR2J3, TRIB1, ATP6V0A1, PREX2, SLMAP, RPGR, CEP68, PITPNC1, FNBP1, RAPGEF2, CACNA1C, AAK1, DMD, GAPDHP54, ZNF331, CHD9, SMG1P4, APOL6, ARHGAP26,
MAGI2, COL4A3, PLEKHM1P1, SPATA6L, RRBP1, TRANK1, SIDT1, BCL2, RIPOR3, ZNF333, ZBTB20, ZNF277, IL4R, SH2B3, CLEC2D, ZNF354B, AC010970.2, TET2, RP11-93M12.1, PEAK1, FBXW4P1, AC073333.1, LRCH3, BACH1, SLC22A5,
STARD9, TRIM56, SNED1, NIPBL, URB1, ETV6, HOOK3, CHD1, ARAP2, RGPD5, IQCN, LMCD1, LETM2, TCAF2, RFFL, DNMBP, CEMIP2, METTL21A, RPL4P6, NFAT5, SETD2, KSR1, PSMG4, AHI1, KMT2E,
NPAS2, RNF213, SLC8A1, CRYBG3, COA1, CYB5R4, PBX1, GADD45B, CD300E, ATAD2B, RP11-274B21.1, RP11-437B10.1, RPS12P26, SFMBT2, CHST12, PLA2R1, TNRC6B, CLMN, RNF152, GOLGA2P5, THADA, PRKCA, CEP112, AL136097.1, S1PR3,
DENND3, PELI2, RP11-315D13.1, KANSL1, PIGL, ZNF562, ZNF407, KLF2, SAMD4B, PRKCH, ZSWIM4, SYT2, RP11-188C12.2, KIAA1217, LRCH1, ARL10, ZNF469, GRAMD4, ARRDC3, PHF21B, ARHGEF12, ZHX2, BCO2, IKZF4, TPM4
